# TG(20:3(5Z,8Z,11Z)/16:1(9Z)/20:2n6)

Organism: Homo sapiens
Source: Harmonizome dataset HMDB Metabolites of Enzymes
Set type: metabolite
Association: protein-metabolite associations by manual literature curation
Measurement: association by literature curation

Genes (34):
APOE, CPT1A, CD36, MOGAT3, DGAT2, CPT1B, MTTP, SLC27A1, LIPF, LIPG, MOGAT1, P4HB, CEL, CETP, PLB1, CES1, LIPA, LIPC, PNLIPRP1, PNLIPRP2, APOB, MGLL, PNLIP, LPL, MOGAT2,
APOA4, APOA1, LIPE, APOC3, CPT2, DGAT1, APOA5, PNPLA4, PNPLA3

Link: http://www.hmdb.ca/metabolites/HMDB51018
